mitotic spindle
Xenopus tropicalis, Gene Ontology annotations

A spindle that forms as part of mitosis. Mitotic and meiotic spindles contain distinctive complements of proteins associated with microtubules.

Identifier: GO:0072686
Parent terms: is a spindle
Child terms with annotated genes: centralspindlin complex (2); mitotic spindle pole (12); mitotic spindle midzone (3); mitotic spindle microtubule (2)
Aspect: cellular component
Evidence codes: IBA biological aspect of ancestor; IEA electronic annotation; ISS sequence or structural similarity

Genes annotated directly (3):
- eml1 (EMAP like 1): colocalizes with, IBA
- eml4 (echinoderm microtubule associated protein like 4): located in, ISS; IEA | colocalizes with, IBA
- eml3 (echinoderm microtubule associated protein like 3): located in, IEA | colocalizes with, IBA

Genes annotated directly: located in, ISS (5):
cul3, flcn, klhl22, agbl5, ska3

Genes annotated directly: is active in, IBA (17):
cdc14a cdc14b ckap2l clasp1 efhc1 espl1 haus3 kif11 kif20b kif3b knstrn LOC100488859 mad1l1 mapkbp1 nusap1 spout1 tpx2

Further genes annotated to more specific terms (18):
rmdn3, bccip, map10, haus2, katna1, mapre1, prc1.2, racgap1, nin, rmdn2, haus6, cdk5rap2, numa1, sack1d, rae1, prc1, racgap1.2, rmdn1
